# peptide YY receptor activity

Organism: Gallus gallus
Source: Gene Ontology annotations
Aspect: molecular function
Evidence codes: IBA biological aspect of ancestor; IEA electronic annotation

Combining with gut peptide YY to initiate a change in cell activity.

Genes annotated directly (3):
- NPY1R (neuropeptide Y receptor Y1): enables, IBA; IEA
- NPY2R (neuropeptide Y receptor Y2): enables, IBA; IEA
- NPY4R2 (neuropeptide Y receptor Y4-2): enables, IBA

Identifier: GO:0001601
Parent terms: is a neuropeptide Y receptor activity
